aortic aneurysm
Rattus norvegicus, Rat Genome Database disease ontology annotations

An aortic disease that is characterized by an enlargement (dilation) of the aorta to greater than 1.5 times normal size.

Identifier: DOID:3627
Synonyms: Aortic Aneurysms; AORTIC DILATATION
Parent terms: is a aortic disease; is a Aneurysm
Child terms with annotated genes: Loeys-Dietz syndrome (12); thoracic aortic aneurysm (68); abdominal aortic aneurysm (74); Aortic Aneurysm, Giant Congenital (1); Aortic Rupture (7)
Evidence codes: IMP mutant phenotype; ISO sequence orthology; ISS sequence or structural similarity

Genes annotated directly (34):
- Adamtsl2 (ADAMTS-like 2): ISO from ClinVar PMID:25741868
- Adnp (activity-dependent neuroprotector homeobox): ISO from ClinVar
- Agt (angiotensinogen): ISO from CTD PMID:21925196
- Alox5 (arachidonate 5-lipoxygenase): ISO PMID:17182931
- Aoc3 (amine oxidase, copper containing 3): IMP PMID:16397885
- Arih1 (ariadne RBR E3 ubiquitin protein ligase 1): ISO from ClinVar PMID:28492532
- Asxl3 (ASXL transcriptional regulator 3): ISO from ClinVar PMID:25741868
- Atp7a (ATPase copper transporting alpha): ISS from MouseDO
- Efemp2 (EGF-like fibulin extracellular matrix protein 2): ISO PMID:22440127; ISS from MouseDO
- Eln (elastin): ISO PMID:16085695
- Fbn1 (fibrillin 1): ISO from ClinVar PMID:16199547; ISO PMID:7762551 | severity, ISO PMID:24071006
- Hdac4 (histone deacetylase 4): ISO PMID:19389706
- Ildr1 (immunoglobulin-like domain containing receptor 1): ISO from ClinVar PMID:24033266
- Jag1 (jagged canonical Notch ligand 1): ISO from ClinVar PMID:25741868
- Klf15 (KLF transcription factor 15): ISS from MouseDO
- Lox (lysyl oxidase): ISO PMID:12417550
- Mir145 (microRNA 145): disease progression, ISO PMID:25465469
- Mitf (melanocyte inducing transcription factor): ISO from ClinVar PMID:25741868
- Mmp9 (matrix metallopeptidase 9): ISO from CTD PMID:10231640
- Myh11 (myosin heavy chain 11): ISO from ClinVar PMID:25741868
- Myh9 (myosin, heavy chain 9): ISO from ClinVar
- Mylk (myosin light chain kinase): ISO from ClinVar PMID:26017485
- Notch1 (notch receptor 1): ISO from ClinVar PMID:16025100
- Ptger4 (prostaglandin E receptor 4): ISO PMID:22570740
- Serpine1 (serpin family E member 1): treatment, IMP PMID:9697825
- Ski (Ski proto-oncogene): ISO from CTD PMID:23023332
- Slc2a10 (solute carrier family 2 member 10): ISO from ClinVar PMID:16550171
- Smad2 (SMAD family member 2): ISO from ClinVar PMID:25741868
- Smad3 (SMAD family member 3): ISO from CTD PMID:21217753; ISO from ClinVar PMID:22167769
- Spp1 (secreted phosphoprotein 1): ISO PMID:25465469
- Sptbn1 (spectrin, beta, non-erythrocytic 1): ISO from ClinVar PMID:25741868
- Tgfbr1 (transforming growth factor, beta receptor 1): ISO PMID:18313409; ISO from ClinVar PMID:25741868
- Tgfbr2 (transforming growth factor, beta receptor 2): ISO from CTD PMID:16885183; ISO from ClinVar PMID:17576681; ISO PMID:18313409
- Thsd1 (thrombospondin type 1 domain containing 1): ISO from ClinVar PMID:25741868

Further genes annotated to more specific terms (113):
- Ctsb (cathepsin B)
- Tgfb2 (transforming growth factor, beta 2)
- Asph (aspartate-beta-hydroxylase)
- Mmp8 (matrix metallopeptidase 8)
- Ahcy (adenosylhomocysteinase)
- Gpx3 (glutathione peroxidase 3)
- Mmp3 (matrix metallopeptidase 3)
- Apoe (apolipoprotein E)
- Col1a1 (collagen type I alpha 1 chain)
- Postn (periostin)
- Cbs (cystathionine beta synthase)
- Mtrr (5-methyltetrahydrofolate-homocysteine methyltransferase reductase)
- Nde1 (nudE neurodevelopment protein 1)
- Med12 (mediator complex subunit 12)
- Timp3 (TIMP metallopeptidase inhibitor 3)
- Cep20 (centrosomal protein 20)
- Blk (BLK proto-oncogene, Src family tyrosine kinase)
- Smad6 (SMAD family member 6)
- Ifng (interferon gamma)
- Mtr (5-methyltetrahydrofolate-homocysteine methyltransferase)
- Gata5 (GATA binding protein 5)
- Hmox1 (heme oxygenase 1)
- Fbn2 (fibrillin 2)
- Gpx1 (glutathione peroxidase 1)
- Mmp2 (matrix metallopeptidase 2)
- Sod2 (superoxide dismutase 2)
- Mmp13 (matrix metallopeptidase 13)
- Csf2 (colony stimulating factor 2)
- Thsd4 (thrombospondin type 1 domain containing 4)
- Ace (angiotensin I converting enzyme)
- Robo4 (roundabout guidance receptor 4)
- Col11a1 (collagen type XI alpha 1 chain)
- Sell (selectin L)
- Ace2 (angiotensin converting enzyme 2)
- Tsc1 (TSC complex subunit 1)
- Nono (non-POU domain containing, octamer-binding)
- Tgfb3 (transforming growth factor, beta 3)
- Gata4 (GATA binding protein 4)
- Miat (myocardial infarction associated transcript)
- Npr1 (natriuretic peptide receptor 1)
- Mir140 (microRNA 140)
- Itgav (integrin subunit alpha V)
- Foxe3 (forkhead box E3)
- Slc19a1 (solute carrier family 19 member 1)
- Neil2 (nei-like DNA glycosylase 2)
- Faslg (Fas ligand)
- P2ry12 (purinergic receptor P2Y12)
- Mmp1 (matrix metallopeptidase 1)
- Pla2g7 (phospholipase A2 group VII)
- RT1-Db1 (RT1 class II, locus Db1)
- Casp3 (caspase 3)
- Braf (B-Raf proto-oncogene, serine/threonine kinase)
- Plod1 (procollagen-lysine, 2-oxoglutarate 5-dioxygenase 1)
- Ncf1 (neutrophil cytosolic factor 1)
- Mmp12 (matrix metallopeptidase 12)
- Fto (FTO, alpha-ketoglutarate dependent dioxygenase)
- Timp4 (TIMP metallopeptidase inhibitor 4)
- Dapk1 (death associated protein kinase 1)
- Itgam (integrin subunit alpha M)
- Vkorc1 (vitamin K epoxide reductase complex, subunit 1)
- Adam17 (ADAM metallopeptidase domain 17)
- Abca3 (ATP binding cassette subfamily A member 3)
- Mapk8 (mitogen-activated protein kinase 8)
- Ehf (ets homologous factor)
- Srfbp1 (serum response factor binding protein 1)
- Nnmt (nicotinamide N-methyltransferase)
- Acox1 (acyl-CoA oxidase 1)
- Mmp14 (matrix metallopeptidase 14)
- Cav1 (caveolin 1)
- Prkg1 (protein kinase cGMP-dependent 1)
- Nos2 (nitric oxide synthase 2)
- Ftl1 (ferritin light chain 1)
- Smad4 (SMAD family member 4)
- Crp (C-reactive protein)
- Sort1 (sortilin 1)
- Cxcl9 (C-X-C motif chemokine ligand 9)
- Kng1 (kininogen 1)
- Ccl2 (C-C motif chemokine ligand 2)
- Acta2 (actin alpha 2, smooth muscle)
- Col5a2 (collagen type V alpha 2 chain)
- Cxcl10 (C-X-C motif chemokine ligand 10)
- Parp1 (poly (ADP-ribose) polymerase 1)
- Col3a1 (collagen type III alpha 1 chain)
- Defb44 (defensin beta 44)
- Ptgs2 (prostaglandin-endoperoxide synthase 2)
- Il10 (interleukin 10)
- Mat2a (methionine adenosyltransferase 2A)
- Mthfr (methylenetetrahydrofolate reductase)
- Defb30 (defensin beta 30)
- Dab2ip (DAB2 interacting protein)
- Adm (adrenomedullin)
- Edn2 (endothelin 2)
- Col6a3 (collagen type VI alpha 3 chain)
- Adam10 (ADAM metallopeptidase domain 10)
- Agtr1a (angiotensin II receptor, type 1a)
- Gatm (glycine amidinotransferase)
- Tmpo (thymopoietin)
- Nr1h3 (nuclear receptor subfamily 1, group H, member 3)
- Ezh2 (enhancer of zeste 2 polycomb repressive complex 2 subunit)
- Flna (filamin A)
- Mfap5 (microfibril associated protein 5)
- Il1b (interleukin 1 beta)
- Pon1 (paraoxonase 1)
- Mir363 (microRNA 363)
- Timp2 (TIMP metallopeptidase inhibitor 2)
- Bmerb1 (bMERB domain containing 1)
- Timp1 (TIMP metallopeptidase inhibitor 1)
- Tyms (thymidylate synthetase)
- Cxcr3 (C-X-C motif chemokine receptor 3)
- RT1-Ba (RT1 class II, locus Ba)
- Col5a1 (collagen type V alpha 1 chain)
- Mthfd1 (methylenetetrahydrofolate dehydrogenase, cyclohydrolase and formyltetrahydrofolate synthetase 1)
- Folh1 (folate hydrolase 1)
